Organism: Homo sapiens
Source: Probes & Drugs

Targets (4):
- HCN1 (hyperpolarization activated cyclic nucleotide gated potassium channel 1): antagonist; biochemical pActivity 4.7
- HCN2 (hyperpolarization activated cyclic nucleotide gated potassium and sodium channel 2): antagonist; biochemical pActivity 4.4
- HCN3 (hyperpolarization activated cyclic nucleotide gated potassium channel 3): antagonist; biochemical pActivity 4.5
- HCN4 (hyperpolarization activated cyclic nucleotide gated potassium channel 4): antagonist; biochemical pActivity 4.7

Compound: ZD7288
